Organism: Canis lupus familiaris
Source: Gene Ontology annotations
Aspect: cellular component
Evidence codes: IBA biological aspect of ancestor; IEA electronic annotation; ISS sequence or structural similarity

Genes annotated directly (5):
- ABRA (actin binding Rho activating protein): is active in, IBA | located in, IEA
- LRRC10 (leucine rich repeat containing 10): is active in, IBA
- MYH7 (myosin heavy chain 7): located in, ISS; IEA
- SYNE1 (spectrin repeat containing nuclear envelope protein 1): is active in, IBA | located in, IEA
- SYNE2 (spectrin repeat containing nuclear envelope protein 2): is active in, IBA

Genes annotated directly: located in, IEA (20):
- ACTN2 (actinin alpha 2)
- ACTN3 (actinin alpha 3)
- ADPRHL1 (ADP-ribosylhydrolase like 1)
- ARHGEF25 (Rho guanine nucleotide exchange factor 25)
- CAVIN4 (caveolae associated protein 4)
- DCTN4 (dynactin subunit 4)
- ILK (integrin linked kinase)
- LMAN1 (lectin, mannose binding 1)
- LMOD1 (leiomodin 1)
- LMOD2 (leiomodin 2)
- LOC487974 (myotubularin-related protein 12-like)
- MMP2 (matrix metallopeptidase 2)
- MTM1 (myotubularin 1)
- MTMR12 (myotubularin related protein 12)
- MYBPC3 (myosin binding protein C3)
- MYBPHL (myosin binding protein H like)
- MYOM1 (myomesin 1)
- PYROXD1 (pyridine nucleotide-disulphide oxidoreductase domain 1)
- SQSTM1 (sequestosome 1)
- TMOD1 (tropomodulin 1)

Further genes annotated to more specific terms (122):
A0A8I3MV57, A0A8I3PVT0, A0A8I3QB47, ACTA1, ACTC1, AKAP4, ANKRD1, ANKRD2, ASB2, ATP2B4, BAG3, BMP10, C10orf71, CACNA1D, CASQ1, CASQ2, CFL2, CMYA5, CRYAB, CSRP1, CSRP2, CSRP3, CTNNB1, DBN1, DES,
DNAJB4, DST, FBP2, FBXL22, FBXO32, FHL2, FHL3, FHL5, FKBP1B, FRG1, GLRX3, HOMER1, HRC, IGSF22, ITGB1BP2, JPH1, JPH2, KCNN1, KCNN2, KCNN3, KLHL40, KLHL41, KY, LDB3, LGALS7B,
LMOD3, LRRC39, MYBPC1, MYBPC2, MYBPH, MYH1, MYH2, MYL3, MYL4, MYL7, MYO18B, MYOM2, MYOM3, MYOT, MYOZ1, MYOZ2, MYOZ3, MYPN, MYZAP, NBR1, NEB, NEBL, NEXN, NOS1, NRAP,
PALLD, PARVA, PARVB, PDLIM1, PDLIM2, PDLIM3, PDLIM4, PDLIM5, PGM5, PLEC, PPP1R12A, PPP1R12B, PPP2R5A, REM1, RYR1, RYR2, RYR3, SCN1A, SCN3B, SCN5A, SMN, SMPX, SMTNL1, SPTBN1, SRI,
STUB1, SYNC, SYNPO, SYNPO2, SYNPO2L, TCAP, TMOD3, TMOD4, TNNC1, TNNI1, TNNI2, TNNI3, TNNT1, TNNT2, TNNT3, TRIM32, TRIM54, TRIM63, TTN, TUFT1, UNC45B, XIRP2

GO term: sarcomere
The repeating unit of a myofibril in a muscle cell, composed of an array of overlapping thick and thin filaments between two adjacent Z discs.
Identifier: GO:0030017
Parent terms: is a cellular anatomical structure; part of myofibril
Child terms with annotated genes: striated muscle myosin thick filament (2); striated muscle thin filament (14); A band (32); I band (97)
